# cellular morphology: abnormal (glucitol)

Organism: Saccharomyces cerevisiae S288C
Source: Saccharomyces Genome Database phenotype annotations

Genes whose perturbation gives this phenotype (2):
- CDC34 (SCF E2 ubiquitin-protein ligase catalytic subunit CDC34): conditional, classical genetics, elevated temperature (37°C), G1 arrested cells are elongated and multi-budded PMID:17028344
- CDC53 (cullin CDC53): conditional, classical genetics, elevated temperature (37°C), G1 arrested cells are elongated and multi-budded PMID:17028344

Parent terms: is a cellular morphology: abnormal
